Cell type: Epithelial cell, Stomach, Gastric Adenocarcinoma
Species: Homo sapiens
Database: CellMarker 2.0
Cell Ontology: CL:0000066
Papers: Single-cell dissection of intratumoral heterogeneity and lineage diversity in metastatic gastric adenocarcinoma. Nature medicine 2021 (PMID 33398161) | Single-cell profiling of infiltrating B cells and tertiary lymphoid structures in the TME of gastric adenocarcinomas. Oncoimmunology 2021 (PMID 34513317)
Tissue: Stomach
Condition: Gastric Adenocarcinoma

Marker genes (6):
- YAP1 (Yes1 associated transcriptional regulator): experiment (PMID 33398161)
- EPCAM (epithelial cell adhesion molecule): experiment (PMID 33398161)
- CDH1 (cadherin 1): experiment (PMID 33398161)
- KRT18 (keratin 18): experiment (PMID 34513317)
- MUC1 (mucin 1, cell surface associated): experiment (PMID 33398161)
- KRT8 (keratin 8): experiment (PMID 33398161)
